# LY341495

Organism: Homo sapiens
Source: DGIdb

Targets (7):
- GRM1 (glutamate metabotropic receptor 1): inhibitor; GuideToPharmacology
- GRM2 (glutamate metabotropic receptor 2): inhibitor; GuideToPharmacology
- GRM3 (glutamate metabotropic receptor 3): inhibitor; GuideToPharmacology
- GRM4 (glutamate metabotropic receptor 4): inhibitor; GuideToPharmacology
- GRM5 (glutamate metabotropic receptor 5): inhibitor; GuideToPharmacology
- GRM7 (glutamate metabotropic receptor 7): inhibitor; GuideToPharmacology
- GRM8 (glutamate metabotropic receptor 8): inhibitor; GuideToPharmacology
